ICD10:Q250
Homo sapiens, DISEASES (Jensen lab), knowledge channel; confidence from 1 to 5

Genes annotated directly (1):
- TFAP2B (transcription factor AP-2 beta): confidence 5, MedlinePlus
